Organism: Mus musculus
Source: singleCellBase
Tissue: Embryonic fibroblasts

Markers, PMID 30712874 (14):
Cdh1, Cldn11, Cldn3, Cldn4, Cldn7, Crb3, Dsp, Epcam, Krt19, Krt8, Ocln, Pkp1, Pkp3, Tgm1

Cell type: Epithelial cells, Embryonic fibroblasts
Subtypes: Epithelial.identity
Papers: Optimal-Transport Analysis of Single-Cell Gene Expression Identifies Developmental Trajectories in Reprogramming
